# neutrophil activation involved in immune response

Organism: Macaca mulatta
Source: Gene Ontology annotations
Aspect: biological process
Evidence codes: IBA biological aspect of ancestor; IEA electronic annotation

The change in morphology and behavior of a neutrophil resulting from exposure to a cytokine, chemokine, cellular ligand, or soluble factor, leading to the initiation or perpetuation of an immune response.

Genes annotated directly (6):
- SYK (spleen associated tyrosine kinase): involved in, IBA; IEA
- TYROBP (transmembrane immune signaling adaptor TYROBP): involved in, IBA
- DNASE1 (deoxyribonuclease 1): involved in, IEA
- DNASE1L3 (deoxyribonuclease 1L3): involved in, IEA
- PDGFRA (platelet derived growth factor receptor alpha): involved in, IBA
- FCER1G (Fc epsilon receptor Ig): involved in, IEA

Further genes annotated to more specific terms (4):
ANXA3, STXBP2, STXBP3, VAMP7

Identifier: GO:0002283
Parent terms: is a myeloid cell activation involved in immune response; is a neutrophil activation
Child terms with annotated genes: neutrophil degranulation (4)
